GO term: negative regulation of sodium-dependent phosphate transport
Species: Sus scrofa
Database: Gene Ontology annotations
Description: Any process that stops, prevents, or reduces the frequency, rate or extent of sodium-dependent phosphate transport.
Identifier: GO:2000119
Parent terms: is a negative regulation of transport; is a regulation of sodium-dependent phosphate transport
Regulates: negatively regulates sodium-dependent phosphate transport
Aspect: biological process
Evidence codes: IEA electronic annotation

Genes annotated directly (1):
- SFRP4 (secreted frizzled related protein 4): involved in, IEA
